GO term: positive regulation of rRNA processing
Species: Saccharomyces cerevisiae S288C
Database: Gene Ontology annotations
Description: Any process that activates or increases the frequency, rate or extent of rRNA processing.
Identifier: GO:2000234
Parent terms: is a positive regulation of RNA metabolic process; is a regulation of rRNA processing
Regulates: positively regulates rRNA processing
Aspect: biological process
Evidence codes: IBA biological aspect of ancestor; IMP mutant phenotype

Genes annotated directly (3):
- CCM1 (Ccm1p): involved in, IMP PMID:32152734
- NAN1 (Nan1p): involved in, IBA
- RIO1 (protein kinase RIO1): involved in, IMP (happens during G1 phase) PMID:25851096
